SNU-C5 (part 1 of 2)
Homo sapiens, Harmonizome dataset COSMIC Cell Line Gene Mutation Profiles

cell line derived from large_intestine (Cancer Cell Line Encyclopedia)

Set type: cell line
Association: gene-cell line associations by mutation of gene in cell line
Measurement: gene mutation by data aggregation

Genes (3488):
OR5M3, IFNA21, ALKBH6, TRAF3IP2, PDE5A, OLFM2, MYH1, NAA11, LARP1, MAST4, CNKSR3, KCTD8, TMPO, PROX1, KIF3A, TESK2, LDHC, PMS1, DPY19L4, ABHD17B, TAS1R2, NEUROD1, GTPBP3, TTC3, ATP13A2,
LRRC41, SACK1H, PTK2B, OR4C11, ROS1, ZAP70, ZNF862, INSYN2B, CCDC154, ENPP1, JAM3, RIMS2, LRRN4, SGMS2, SLFN12, DNA2, FES, TMUB2, TSSK4, CHD7, FAM177A1, BAZ1A, ACSL3, ZBTB2, DEFB135,
VARS2, BYSL, NUCKS1, CRKL, RC3H1, RBMXL2, TLE1, SLC17A8, GFPT1, EXOC3L1, ZCCHC8, CNTN5, SEM1, PEAK1, LAMP3, GALC, EIF4H, FNDC3B, TNNI3K, IL17RC, PRPF8, CHRNA1, PGBD3, PRPS1L1, LRPPRC,
MYH9, OR56A4, HACL2, TEX2, PAQR9, CLUH, HSPA9, MYO15A, ANKRD20A4P, ZCRB1, AFAP1, CASZ1, CD300E, OR51E1, COL5A1, PRRT3, OR1A1, STK38L, PHF20, CHRNA2, IFNB1, ERMN, GIGYF1, GARIN3, VPS54,
LRP1B, WDR91, WDR64, CBX6, NAGA, MOB3A, EMILIN1, PPP2R1A, ZNF653, NSUN6, ZBTB3, CCR6, HYDIN, TBX21, CXCL12, MEP1A, ZFHX4, UNC80, GCLC, MSC, MAP3K21, PAPOLB, PLEC, OSBP2, ABHD12,
SLC35F4, HMCN1, DNAH3, IPO4, MID1, FRMPD1, ODAD2, TUBE1, IL6, DLAT, CSMD1, YY1AP1, ZNHIT1, IRF3, RP1, GATB, PPRC1, CSMD3, YIPF4, GNGT1, CEP295, PRTFDC1, TAF15, PCDH17, PDS5A,
FGL1, GCAT, ZMYND15, MYCBP2, SYNPO, RGS22, EPB41, AHNAK, FYCO1, EIF2B1, ZDHHC11B, OR6Q1, RAD51, IQUB, PIK3C2B, CHPF2, CAPN8, EXOC8, CEBPZ, NRG1, ITSN1, FANCE, BCAS3, TOMM70, VPS13D,
EPHX3, PKHD1, UBE3A, FSCN1, CAPN14, H1-2, SEMA6A, NBEAL1, GABRA1, SLC35H1, ITPKB, CTNND1, IL17F, RNF17, USP38, EGR2, ST6GALNAC4, ZNF222, STARD9, SP1, EIF3C, ZDHHC7, DOCK2, THSD4, CILP2,
CYP2C9, ZNF776, DHX30, HSPA6, CDH8, AFF2, SOBP, MACROH2A2, ZDHHC3, TARS3, SYNPO2L, ZBTB44, AMBRA1, MCMDC2, CCT6B, FBXL17, SLC26A3, ABCA6, PRF1, NKRF, DRC1, PCDHGA12, HIPK1, MINDY4, WASHC5,
GP1BA, HSPA12A, CARNS1, ADAM7, KRR1, KCNK13, MRPL43, EGLN2, TMEM62, MYOZ1, ADPRH, DYRK2, MDM2, GALNT11, H2BC5, TMEM68, SPATA17, TRIM36, CENPV, ROR2, COXFA4, OTUD4P1, F8, SOX2, PLXNB2,
GAL3ST3, ST3GAL6, MSH2, POLI, COL19A1, TRIM72, OVOL2, PCDHA6, OTOG, RAB42, CIITA, CNST, CFHR4, ZMYND19, EIF4G1, KL, ACTR2, CPSF3, NLRP5, NOL11, SALL3, UBAP2, VWDE, UBR4, ZCCHC24,
SNX19, ZNF668, LPCAT1, ZNF562, UBR2, COL6A5, COLEC11, DMBT1, HIPK4, TUBB1, RPRM, MST1, FGF13, STK39, KRT80, KDM3B, TMC2, TNFRSF14, PLEKHM3, UTRN, RFX7, DTX2, DIDO1, GAREM1, ZNF845,
TNS2, LONRF1, ITSN2, ARVCF, ASTN2, BNC1, KIR2DL3, COL4A2, L3MBTL4, LRG1, DLGAP1, PRRC2A, HECW2, NMBR, ZBTB7A, LENG8, CASTOR3P, CNOT6, PLEKHG5, CDKL2, ANKS1B, LAT2, PEX6, ZNF677, WDFY3,
SECISBP2, SPDYE3, INTS6, IFNA2, TMEM94, CTCF, PODN, ITPRID1, TNRC6A, COL20A1, KHDRBS2, CXCR6, OR6C65, ATP6V0A1, NOTCH2NLA, DOCK1, MPHOSPH8, CARMIL3, ENTPD1, POF1B, NOSTRIN, SOD2, SYNJ2, BMPR1B, RNF31,
GBP6, FHAD1, AHDC1, STK10, ADAM2, MRPS9, MSANTD2, TOR2A, FIS1, NDST2, NOTCH3, CREBZF, ZFP14, BRSK2, GRXCR1, LIG3, FCF1, WT1, NEURL1B, TTC5, JMJD1C, SLC47A2, ZNF783, MIGA1, KLF10,
DOP1B, PHIP, KRT4, POP1, RAB8A, HDAC11, OTOF, IL1R1, WWOX, FKBP11, SMURF1, POLR3G, FLNA, EFTUD2, SCN7A, SLC13A5, NLRP13, LRRK2, OSBPL9, FLRT2, KIF19, PAPLN, ACOT8, NCAM2, SVOPL,
MUC6, PTPN23, OR13C3, NAA35, WNT3A, STAB1, SOAT1, ZNF333, SLC5A5, RHBDL2, CASS4, PLCB3, MFSD11, CBLB, GRM3, SLC32A1, TMEM178A, ELAPOR2, MED14, TMTC4, SPTLC2, FOXJ1, PRB2, CRIM1, ZNF124,
TSPOAP1, ANGPT1, COL27A1, DISP1, SLC17A3, MBOAT2, MYO7B, ZNF7, HTR1A, DNMT3A, SEZ6, SUPT5H, FOXI1, LDB1, SH2D3A, FOXO3, AQP4, DYNC1I2, BAIAP2L2, SMARCA4, CLCN2, GRK1, ITPRIP, HOXD1, CNOT12,
KCNQ1, NAMPT, ZZZ3, IFT172, LBP, CUL7, RNF20, ZNF598, OBSCN, CEACAM1, AGFG1, TPP1, ATP10D, TSPAN15, DPRX, DCST1, MUC5AC, UMOD, P4HB, NFRKB, MMP12, ZNF846, USP17L2, NEK4, BIRC6,
RNF139, FAM163A, STK26, IGFLR1, ASTN1, NISCH, ARHGAP29, PRTG, IKBIP, THRAP3, ZNF687, VIP, MPEG1, FBN3, UGT2B7, NAB1, TYK2, EML5, FOSL2, SYT14, FECH, SYBU, FBXO30, MYOF, AMHR2,
MYO16, PIGL, ABCC12, NRXN3, PTPRD, MOS, SLC71A1, CCDC30, DCHS1, KDM4B, VAV3, MYO1G, HSD3B1, ZNF765, TRPC1, KRTAP26-1, NLN, CCDC150, NAV1, TPRG1L, CDH17, SPEG, RPS6KA3, ZC3H8, TEX15,
POLR1A, PDP2, STIL, CCN4, RSKR, IKZF3, AQP12B, DENND1B, WNT3, CIMAP1A, PHKG1, IL31RA, USP3, WNT8A, RPL10L, PSMD5, COL6A1, PMS2P1, RPTN, KBTBD7, POTEJ, STN1, EGFLAM, COPB1, STXBP5,
MICU2, POLR2H, DENND1A, GDA, C6, PACS2, ALX3, KCTD1, RAB6A, TPTE2, ITPRID2, CS, NFIB, WNT11, KLHL17, SRSF11, MFSD6, THSD7B, AGXT2, ATG16L1, CDH11, MYC, NSD2, PLA2G15, CEP152,
HYAL2, SLC35B4, UPF3A, PPP3CA, TTC24, ZBTB7B, RING1, TTC27, GRB2, SLC25A44, CACHD1, KIR3DL1, FOXR1, ZFP62, EFCAB8, SMYD1, IGSF22, OR5B2, CHST1, KALRN, MUS81, RAPGEF5, FLNC, FBXO44, HPS5,
CHD4, EIF2AK4, ERGIC2, HMGCR, CHRM3, SLC34A2, PIBF1, ZNF793, FRS2, RAB11FIP2, AGO1, SULT6B1, SACK1D, ZNF536, TSHZ3, MMD2, MYLK4, HADH, SIAH3, TMEM154, RWDD4, DLG2, CEP85, KRT6A, ARL13B,
VPS39, BCO2, MC5R, ATAD2B, CAMSAP3, RBM4, ZNF697, ACSS3, UBAC1, TTK, MED25, PRRC2C, CCDC88B, RASA2, TRDN, ZBTB6, CAMTA1, SLC28A3, ANKRD28, AGAP6, FKBPL, TEP1, ACOX3, DNAH9, PLK4,
FGGY, KCNH4, AGBL1, DRC12, CUL5, STAG2, MAN2C1, FCRL3, FAM120B, NRIP1, IKBKB, UBXN4, STARD13, ZNF788P, ZNF33B, INSL3, VSIG10, B4GALNT2, QRICH2, MARK4, DIPK1A, TMPRSS7, FSCB, ZFAND1, USP19,
ARPP21, TTLL7, TP53I11, RUFY2, ZNF208, SCG2, FABP9, MIA2, BAAT, SNX25, USP15, SHANK1, NOX3, RIOK2, BOC, SUMO2, COL13A1, TIMP3, NRROS, LRRC15, CTSD, BTAF1, ZNF749, SIPA1L2, MTAP,
NEK5, VWF, ZNF507, IPO11, ZNF839, VILL, TP53RK, PDX1, SLCO1A2, KBTBD8, FMN2, MITF, PAK2, ZZEF1, KNTC1, CELF4, MS4A8, NXF3, ROBO1, MMP16, ACACA, TRPM2, ARHGAP39, F13A1, SAP30BP,
PISD, NUB1, GPI, CNGA1, IGF2BP3, NKX6-1, APOL6, RAI1, ARHGAP26, KCNQ4, PCDHB15, ALDH8A1, MYO18A, HMSD, DYRK3, EIF2D, CDT1, PHACTR4, PDK4, EFS, MARCHF9, KIAA1614, CDC27, GANC, SPTB,
PUM2, TUBGCP5, TRIM60, SYMPK, ZNF446, FAM50B, SDHAF2, IGF1R, KCNH1, CCDC141, MEPCE, ADAMTS14, CLCNKB, ADRA2C, ANK2, TSGA13, NPTX1, FNDC3A, TMPRSS11D, ZNF560, CNOT3, RYR3, NET1, SEMA4F, KDM4C,
OR1M1, COX6C, ELSPBP1, ZYX, ENAM, OR1K1, STING1, CACNA1A, SMG1, MCF2L2, LGR4, TTLL4, CDO1, ARHGAP32, SSTR4, LCK, INSRR, NEBL, PMF1, UBE2F, GRIN3B, DUSP18, ASB10, DUSP6, MYH2,
AGTPBP1, TICAM1, FREM2, PSD4, IQCN, SPEF1, CEP350, ASB17, TMEM200C, ZNF133, SETBP1, CWF19L2, ITGA2, TSHR, NOL4, LRP2, BLTP3B, RSPH9, EXOSC10, SLC2A1, ORC4, SMC1A, RASSF4, NXPH1, LRFN3,
SLITRK5, DOCK10, TIGD6, RAB27B, AOX1, KLHL9, GNA11, TMCO2, ACTR8, WDR86, PIK3CA, PON3, PMP2, OR5A1, TBXT, VWA5A, IL20RA, PNMA3, CNNM1, ADGRG4, ST8SIA3, NUMA1, SLC22A10, SCN4A, OPTN,
TTC7A, ABCA13, MLLT10, RRS1, UGGT1, ZMIZ2, SLC24A4, OR7E5P, ACVR1B, DCAF5, CCDC137, TMEM196, HUS1, CNTNAP5, AKR7A3, LIMD1, TBPL2, PCED1A, LYPD6B, BEST1, DNMT1, BECN1, ADH1B, PRKCI, KLHL4,
DOT1L, ANKRD35, SMC6, OR1N1, SPATA2L, RXRG, KLHL42, ELL, CPD, GPC5, B3GNT2, TNFAIP8, ATP5PB, PTS, SLC4A9, OR52H1, GAL3ST2, RBBP6, ZNF407, MED13, GON4L, ASRGL1, JDP2, CRTC1, MUC4,
GRIK1, VPS13A, ZNF219, PIP5K1C, WDR24, SSC4D, DLGAP3, DMXL1, AGO2, OR8D4, EIF2AK1, CDH22, RDH8, NF2, ZEB1, NUBPL, NIBAN2, MRPL10, KRT15, RNF122, LAMA3, NBAS, COL11A2, AK8, PDE4C,
PALLD, UNC79, GNPNAT1, TCF3, RBM25, CERKL, MADD, TMEM215, KIF1B, NELFA, KCNA1, DRC4, PYHIN1, DGAT1, H2BC9, FGG, NEFH, ECPAS, STAG3L4, PROKR2, KRTAP4-6, FKRP, OR7G2, LIMK1, CSPP1,
PRSS2, CCNP, ZC3H4, LAMC2, KCNQ2, SERPINH1, RCVRN, ARHGEF11, DNM1L, ZRANB3, OLFM1, PRODH2, SRGAP3, MATCAP1, PCDHB5, DCHS2, USP9X, DOP1A, PPM1F, ARID2, NKG7, KATNB1, ESRP1, KSR2, MUM1,
PCDHB3, KRT33B, ATAD2, PITRM1, WDR54, DHX16, CCDC146, AMFR, ZNF750, PCNX2, SVIL, BCAR1, WDHD1, CUBN, DBN1, MCCC2, DND1, PPM1G, MGA, DYNC2I2, OTOA, IPCEF1, QSER1, MON1B, ZNF550,
MRPL38, HSPA4, MED13L, MCHR1, CCDC112, GCSAM, NSMCE3, KIF4B, SNX20, PRKAA1, ACSL5, VCP, CCDC51, TAOK1, MAP2K7, PGBD5, PLD1, CCL4, PSG4, ZNF780A, STEAP2, RYR2, DPPA2, METTL17, PLEKHH3,
TMEM161B, MYLK3, ASZ1, MICAL2, MTCL1, SSTR1, IRS1, DENND4C, SPDEF, ARID4B, MAP3K4, LILRA4, GIGYF2, CHID1, S1PR3, INPP5F, PHGDH, SH3KBP1, ACP2, GRM7, METTL8, PRKCH, ANKRD23, MEGF8, OXR1,
SLC2A3, CHD2, FASTKD1, TTC39A, STYXL2, PRKACA, ATP7B, NCOA6, TRIM16, CACNA1H, TFDP1, NYNRIN, DNER, TP63, CACNA2D2, NDE1, ZIM2, LGALS4, SYT12, FBXO39, SH2D3C, RHAG, H3-3A, TMEM183A, NBEA,
BTN3A1, EVC, SURF1, SLC9C2, SLITRK3, IFIT5, TDRD12, SMARCA5, ANO3, ARMC6, IRAK3, FRG2C, MCPH1, SPATA21, MATR3, PDE6B, TUBB6, BTK, MCF2L, CEP192, UBB, RIPOR3, GP2, ZNF629, NLRP6,
DSCAML1, ZNF230, MB21D2, PHTF1, ZMIZ1, PLA2R1, WSCD2, GNAZ, CRYGA, CRISPLD2, LZIC, DGKB, BDP1, SLC29A2, ADAM23, ZBTB46, WDR3, CNBD1, KIAA1671, CA11, CPNE9, COPS4, RUBCNL, LAMB4, SRRM1,
ZNF608, HDAC10, PCDHB8, KCNMA1, LTV1, CPN2, ATP8B3, TRIM5, LCN2, NTRK3, JPH2, CNNM2, NIT1, NEB, ITGA9, IFI27L2, ASXL2, PARP10, TTC38, CAMSAP2, SLC25A1, OR4L1, GALNT14, MMP14, GNAS,
CNOT2, ATP6V1B2, MED15, AMH, SYNE3, ITGAX, CIP2A, HAS1, NDOR1, FAN1, TMCC3, EPS8L1, ALOXE3, FASN, MAP4K3, CLPB, KLC2, PROCR, SCN4B, APEH, IFNL3, ADD2, LMBRD1, COL8A1, DPP7,
RXRB, MTG1, MTHFD1L, HSP90AB1, FAM90A20, XYLT1, HNRNPA1, GLRA2, LRRC4B, CCDC17, PDE4DIP, CATSPERD, SRGAP2, DNAJC11, FLNB, FKBP8, ASIC4, NAPSB, WDR26, EHMT1, ARFGEF2, MXD3, RBL2, PGGHG, ACIN1,
TRAP1, RFX8, ZNF287, PIGC, ADPRS, MYOM2, GZF1, FBXO9, CFHR3, CBX8, TENM4, SOX13, SERINC4, RPGRIP1, FBXL14, CENPH, ITGB6, BMAL2, SPNS3, CA4, ORMDL3, GPN1, SPOCK3, PSMD12, ATF7IP2,
SYTL2, NFKBIZ, MYL6B, TNFRSF13C, MYO6, OTUD7B, AP5Z1, AFTPH, PELI2, ZC3HC1, ORAI3, TEK, ZBTB21, THBS2, LIN54, ADGRE4P, MEF2C, NFE2, CST5, PELI3, PCBP4, AVL9, ZNF777, CCDC57, DENND4B,
SRPRA, HSF4, XRCC6, ABCA5, TCFL5, CES2, PNP, WDR36, MTMR12, PDCD7, CD86, DST, USP32, YIPF6, TM9SF2, HOXA11, ERLIN2, NPC1, ANGPTL7, TCERG1L, CCDC144NL, FOXK2, SLC24A3, ZNF644, PIGO,
ADAMTS8, MAN1A1, COBLL1, FAM111B, MACF1, EBF3, SLC26A6, PTPN14, OR13F1, MCCC1, GAL3ST1, UNC13B, REXO1, PPP2R1B, TERB1, IL7R, ZNF655, NVL, DNAH8, MGAT4C, APOBEC2, PHOX2A, ANKRD42, ACADM, CCT4,
KCNIP2, MLX, FGD3, GRHL2, CRCP, GEMIN5, DCTN6, KIF3C, CNGA3, ADD1, ATP13A1, ZNF689, ERI3, SPG11, MYO9A, ADAM10, RBAK, TPTE, PPP1CA, ADGRL2, UAP1, ZNF142, TMEM41A, HEMK2, POR,
HCK, HPS3, WAPL, SLC44A4, MAPK11, ANKRD18B, GAA, UPK3A, ELAC2, FBN2, FIG4, PEG3, ATF4, CEP120, LRP5, TP73, WNT1, COQ9, ADCK5, AHCTF1, IK, LCE3A, OCIAD2, RALGAPA2, ZFP64,
ACSM1, DDX59, SELP, FAM124A, FAM135A, ALPL, SAMD9L, MBD1, WDR48, GRTP1, IQGAP3, ZC3H12B, STARD3, FUCA2, PLAG1, COL4A4, USP31, GTPBP10, TAS2R42, ADGRV1, POM121C, SGSM1, ZNF275, FYB1, PRR22,
ZDHHC8, CDH26, BAZ2B, POTEC, ZNF492, TGFBR1, PDK3, TRIO, MARCHF10, ELOVL4, ELFN2, DDC, PDLIM5, OR9G1, FOLR3, PLEKHG1, ATP8B2, PBK, SORBS1, FBLIM1, EML2, NLGN2, UXT, MEN1, TIMM10,
TSNAX, ARHGEF5, FAT2, IL36RN, SF3B2, GPR82, SBK2, NUCLEOLIN, CAPG, ARHGEF10, DDX43, FAM221B, KCNJ9, TMTC1, PAX2, NBPF20, PASD1, ZFYVE26, SDK2, ADGRG7, LAPTM4B, CLEC4F, AEBP1, SF3A1, CPAP,
ICE1, HERC2, ASB2, SCUBE3, CARMIL1, SIGLEC6, MYLK, PLEKHB1, OR2D3, PDCD11, TBCK, NPEPL1, CCDC3, PDZRN4, SLC31A1, ZNF280A, OTOP3, PGRMC2, MBOAT1, CASP5, SETD2, LAMA5, RIMS3, KIAA0753, KDM4A,
UTP20, TBXAS1, GPLD1, FYRD1, CLCN6, ZNF880, NUFIP2, JAG1, ZNF721, BIN3, KREMEN1, CADPS, RC3H2, ADAM28, OR51A7, CLASRP, ITFG1, MKX, CUL2, DDX60, CD248, N4BP2L2, GFOD2, COL4A3, ZHX3,
FICD, DSCR4, SEH1L, BAP1, CYB5R5, ZNF512B, CILP, DCAF12L2, SCLT1, CASKIN1, ZNF100, CAMK2B, NAV2, ATXN3, ZNF18, USP16, DDR2, ATRX, OR2Z1, CATSPER4, AP2M1, MRTFB, ANAPC1, KLHL1, USP29,
PPP2R2B, MCM7, WDR6, IKZF1, BTRC, AFDN, TTC39C, SLX4, RPS18, TUT4, VDAC2, LAMA2, MARK2, SLC12A3, MPDU1, ZNF724, LYPD2, ZNF678, NPIPB15, PSMD3, GOLGA1, OR7D2, AARSD1, WASF2, DNAJC3,
TTLL11, LSS, IL17RB, ESRRB, KANK2, FHIP2A, PCCA, DPP4, ANO8, ALKBH8, ELMO3, MED27, CFHR5, TVP23C, BMPR2, CERS6, FER1L5, SLC25A27, NR1I2, THAP6, TFF2, ZNF331, ZDHHC11, SGK1, CFAP44,
ELOVL5, B3GNT4, HSPG2, HOXD9, LCT, SIGLEC10, AGL, UBL4A, MX1, PPIG, NUAK2, BCL3, FCN1, ORAI2, USP13, EPHA1, TMEM89, CCN1, FILIP1, RAPGEF4, ADAM18, WHRN, KRTAP1-5, NALCN, ISM2,
BCAM, HTRA2, ITIH1, ACE, NDST1, ERBB3, WNT5A, TSPAN5, MGAT4B, CYFIP1, IGF2BP1, ZNF442, BABAM2, IRS4, PCDHG@, EPHA4, ITGAV, EFR3A, SPTA1, TBC1D9, MUC16, AKAP9, SNX21, WDR90, SLC22A14,
KCNMB2, SETX, TRIM51, ASTL, MOCS1, VPS33A, JAK3, KLHL24, ABCC6, SIPA1L1, CSPG4, WNK2, SAMD7, MTSS2, FBXO28, MICAL3, BRPF1, TMPRSS3, KEL, AP3B1, PKNOX2, KLK15, FBP2, PSME1, GPR75,
TNK2, CGREF1, RSL1D1, PCNT, NFKB1, KRT79, TAF2, PDE9A, LIM2, ZNF292, ABCC2, JADE2, ROBO2, THSD1, TRIML2, LRP1, LRRC24, ELF3, CDH12, ZBTB41, ZNG1A, MMS19, BRD7, AQR, AMPD2,
CCDC27, SLC4A1AP, ZNF521, ORC5, ULK2, NSUN7, MTHFSD, COMT, SFRP1, NDUFS3, LHFPL3, MBTPS1, DOCK7, TMEM37, CRIP3, KATNIP, CRLF3, UNC5D, SCRIB, ZSCAN2, FNIP2, PRL, TMEM198, SHISA9, KCTD13,
STAG1, SGO2, STAP1, IL17RA, SEC31B, MYO1B, GREB1, PPFIBP2, CELSR2, EXOC3L2, KLHDC4, HEPHL1, TTC29, OR6C1, THSD7A, CIT, IL27RA, ARHGEF19, TAF1C, SHPRH, CRTAC1, GALR1, CEP76, ANKHD1-EIF4EBP3, SLC4A2,
MTHFD1, TTF1, YBX3, URB2, AFAP1L2, SC5D, EHMT2, CD93, ZC3H7B, TNKS, SDR42E2, GNL3, ST3GAL1, HEG1, ELOA2, TTC12, COL15A1, CDC42EP4, FAM171A1, TUBA3D, LRRTM4, SH3BP5L, FZD8, CLUL1, KCNJ2,
REEP1, TFAP2B, CHCHD3, WHAMM, KCTD6, KIAA1549, CPS1, BRAF, OR52E2, SIMC1, ERCC6, FCRL5, SORCS2, ELAPOR1, TENT5D, MRPL42, LRRK1, CYYR1, UBA2, CANX, ZNF516, VTN, SLC10A4, SBF1, ADAM19
